CXCR3 (Homo sapiens): relations recorded in MSigDB transcription factor motif sets

CXCR3 has its expression controlled by ETS2; GABPA; GABPB2; RUNX1; SPI1.